Organism: Homo sapiens
Source: Harmonizome dataset GO Biological Process Annotations 2015
Set type: biological process

Genes (19):
PTPRM, MEGF11, TFAP2B, ATP8A2, TOPORS, FJX1, HIPK2, TSPAN12, PTF1A, TFAP2A, LHX1, RS1, RDH13, AHI1, ARL6, CALB1, FOXN4, PROM1, HIPK1

Gene list: retina layer formation
The process in which the vertebrate retina is organized into three laminae: the outer nuclear layer (ONL), which contains photoreceptor nuclei; the inner nuclear layer (INL), which contains amacrine, bipolar and horizontal cells; and the retinal ganglion cell (RGC) layer. Between the inner and outer nuclear layers, the outer plexiform layer (OPL) contains connections between the photoreceptors and bipolar and horizontal cells. The inner plexiform layer (IPL) is positioned between the INL and the ganglion cell layer and contains the dendrites of RGCs and processes of bipolar and amacrine cells. Spanning all layers of the retina are the radially oriented Mueller glia. (Gene Ontology, GO_0010842)
Link: http://amigo.geneontology.org/amigo/term/GO:0010842
